GO term: PeBoW complex
Species: Mus musculus
Database: Gene Ontology annotations
Description: A protein complex that is involved in coordinating ribosome biogenesis with cell cycle progression. In human, it is composed of Pes1, Bop1, and WDR12; in Saccharomyces the proteins are known as Nop7p, Erb1 and Ytm1 respectively.
Identifier: GO:0070545
Parent terms: is a nuclear protein-containing complex; part of nucleolus; part of 90S preribosome
Aspect: cellular component
Evidence codes: IBA biological aspect of ancestor; IDA direct assay; IEA electronic annotation; ISO sequence orthology; ISS sequence or structural similarity

Genes annotated directly (3):
- Bop1 (block of proliferation 1): part of, ISO; ISS; IBA; IEA
- Pes1 (pescadillo ribosomal biogenesis factor 1): part of, IDA PMID:16738141; ISS; IBA; IEA; 1 more
- Wdr12 (WD repeat domain 12): part of, ISO; ISS; IBA; IEA
